Gene group: Glutathione peroxidases (GPX)
Species: Drosophila melanogaster
Database: FlyBase gene groups
Identifier: FBgg0001034
Parent terms: subgroup of Peroxidases (PX)

Members (15):
- GstD11 (Glutathione S transferase D11)
- GstE7 (Glutathione S transferase E7)
- GstE10 (Glutathione S transferase E10)
- Mgstl (Microsomal glutathione S-transferase-like)
- GstE6 (Glutathione S transferase E6)
- GstT1 (Glutathione S transferase T1)
- GstT3 (Glutathione S transferase T3)
- GstD2 (Glutathione S transferase D2)
- GstS1 (Glutathione S transferase S1)
- Clic (Chloride intracellular channel)
- CG33178 (uncharacterized protein)
- GstT2 (Glutathione S transferase T2)
- GstD8 (Glutathione S transferase D8)
- CG33177 (uncharacterized protein)
- GstD1 (Glutathione S transferase D1)
